Organism: Rattus norvegicus
Source: Alliance of Genome Resources disease annotations
Evidence codes: IEA electronic annotation

Associated genes (1):
- Igsf3 (immunoglobulin superfamily, member 3): implicated via orthology, IEA based on IGSF3 (Hsa)

Further genes annotated to more specific terms (1):
Tp63

Disease: lacrimal duct obstruction
Interference with the secretion of tears by the lacrimal glands. Obstruction of the LACRIMAL SAC or NASOLACRIMAL DUCT causing acute or chronic inflammation of the lacrimal sac (DACRYOCYSTITIS). It is caused also in infants by failure of the nasolacrimal duct to open into the inferior meatus and occurs about the third week of life. In adults occlusion may occur spontaneously or after injury or nasal disease. (Newell, Ophthalmology: Principles and Concepts, 7th ed, p250)
Identifier: DOID:13929
Synonyms: blocked lacrimal canaliculus; IGSF3-RELATED CONDITION; lacrimal duct defect; Lacrimal Duct Obstructions; LCDD; NASOLACRIMAL DUCT OBSTRUCTION
Parent terms: is a lacrimal apparatus disease
Child terms with annotated genes: ADULT syndrome (1)
